mitochondrial complex IV deficiency nuclear type 6
Caenorhabditis elegans, Alliance of Genome Resources disease annotations

A COX deficiency, infantile mitochondrial myopathy that has material basis in compound heterozygous mutation in the COX15 gene on chromosome 10q24.

Identifier: DOID:0080358
Synonyms: CEMCOX2; COX15-RELATED CONDITION; fatal infantile cardioencephalomyopathy due to cytochrome c oxidase deficiency 2; MC4DN6
Parent terms: is a COX deficiency, infantile mitochondrial myopathy; is a autosomal recessive disease
Evidence codes: IEA electronic annotation

Associated genes (1):
- cox-15 (EOG090X04TT): implicated via orthology, IEA based on COX15 (Hsa), COX15 (Sce)
